chondroitin sulfate proteoglycan biosynthetic process
Sus scrofa, Gene Ontology annotations

The chemical reactions and pathways resulting in the formation of chondroitin sulfate proteoglycans, which consist of a core protein linked to a chondroitin sulfate glycosaminoglycan. The chondroitin sulfate chain is composed of the repeating disaccharide unit beta-(1,4)-D-glucuronic acid-beta-(1,3)-N-acetyl-D-galactosamine, the latter of which can be O-sulfated. Chondroitin sulfate chains are covalently linked to serine/threonine residues (O-linked) of the core protein via a tetrasaccharide linker sequence (xylose-galactose-galactose-glucuronate).

Identifier: GO:0050650
Synonyms: chondroitin sulfate proteoglycan anabolism; chondroitin sulfate proteoglycan biosynthesis; chondroitin sulfate proteoglycan formation; chondroitin sulfate proteoglycan synthesis; chondroitin sulphate proteoglycan biosynthesis; chondroitin sulphate proteoglycan biosynthetic process
Parent terms: is a proteoglycan biosynthetic process; is a chondroitin sulfate proteoglycan metabolic process; is a protein O-linked glycosylation via xylose
Aspect: biological process
Evidence codes: IBA biological aspect of ancestor; IEA electronic annotation

Genes annotated directly: involved in, IBA (5):
LOC100517735 B3GAT1 CHSY1 B3GAT2 B3GAT3

Genes annotated directly: involved in, IBA; IEA (10):
XYLT1, PXYLP1, CHPF2, CHST7, XYLT2, CHST3, CSGALNACT1, CHPF, CHSY3, CSGALNACT2

Genes annotated directly: involved in, IEA (6):
UGDH, SLC35B2, B3GALT6, CHST11, CHST13, CHST12
